Organism: Mus musculus
Source: TFLink, small- and large-scale evidence (part 1 of 4)

Targets (13046):
Gmpr2, Tox, Slc16a5, Foxp2, Washc4, Cwf19l1, Ndufa6, Tulp4, Zfp771, Nxt1, Numbl, Trav3-3, Med4, Slc4a1ap, Psmd10, Ccdc116, Ippk, Nrp1, Pacrgl, Tubgcp2, Ehmt2, Usp12, Pate2, Or52n4, Wfdc3,
Btbd16, Lonrf2, Slc23a2, Prss41, Zfp345, Dnajb4, Zfp758, Gapvd1, Sgo2b, Map3k9, Il1r1, Mbtps1, Glcci1, Lrrc39, Hspb7, Tada2a, Cbr3, Med25, Kbtbd8, Mllt3, Cse1l, Ripor3, Necap2, Mpzl1, Unc5c,
Ifit3b, Usp10, Derpc, Extl1, Asap3, Panx1, Sdhaf4, Bcam, Cit, Prps1, Dusp16, Ubr3, Laptm5, Pip4p1, Aqp1, Pknox2, Mettl18, Htatsf1, Ablim1, Pgm3, Trav2, Ttc34, Zfp346, Abhd14b, Or6c2b,
Tnp2, Vps28, Cr1l, Gm42674, Gm9955, Fancd2, P2rx4, Pomp, Tbl1x, Kat14, Prg3, Pura, Ube2ql1, 1810062G17Rik, Usb1, Snx20, Nr3c2, Lyplal1, Slc35b3, Ywhah, Cdc42, Erc1, Amph, Zfp667, Sema4b,
Slc30a1, Cblb, Dmp1, Lsm11, Cgnl1, Ndufb6, Gsta4, Scnm1, Khdc1c, Adra2b, Abl2, Stk39, Retreg3, Gprc5a, Nacc2, Zmat5, Vps37c, Eaf1, Zfand4, Rrp8, Ttc23, Pcf11, Ttk, Plscr1, Hdac11,
Ap3s1, Tns3, Lrrk2, Taf12, Lars2, Lyrm1, Myh7b, Cdh1, Gfpt1, Ca11, Adamtsl2, Zfp229, Zfp974, Lgals1, Casp12, Yes1, Cdh10, Zfp455, Fxyd5, Gm49486, Akna, Grin1, Tmod4, Slc19a2, Eif2ak3,
H2-T27, Gsdme, Tent4a, Cox20, Clk2, Upp2, Rnf6, Wac, Rims2, Trappc6a, Rnf39, Bard1, Rnf130, Ccndbp1, Ncf4, Bcl2l1, Tor3a, Lrrc15, Ppp1r7, Dido1, Cdc50a, Arl6ip6, Atp2b2, Glrx5, Lsm2,
Mif4gd, Rab4a, Zfp689, Ccs, Jmjd6, Mrps27, Rps25, Hnrnpll, Sdc3, Setx, Rapsn, Lcp1, Fam76a, Kcna7, Tmem198, Hint3, Med19, Necap1, Zfp995, Cdc42se2, Baz2b, AW554918, Agap1, Snx9, Agpat2,
Lpcat1, Acad9, Mknk2, Arpp19, Nono, Ap2b1, Slc38a7, Fkbp15, Kif21b, Mis12, Pot1b, Kcp, Ddx3x, Ppfia3, Zmynd8, AI854703, Yy2, Fdx1, Nemp2, Samd1, Dbi, Xpot, Prob1, Ppp1cc, Wdr18,
Heatr5a, Hyls1, Mkrn1, Cd27, Crk, Ensa, Pdcd6, Prkag2, H2az2, Zfp185, Uba6, Ceacam1, Id1, Map3k14, Atg4a, Arf2, Themis3, Prkra, Trex1, Suox, Mtnd2, Arl2bp, Eif2ak4, Sec61a2, Galnt7,
Afg1l, Cdk5rap2, Hcfc1, S100pbp, Fbrsl1, Ubap2, Ranbp6, Adcy7, H2ac13, Usf2, Nsun6, Camk1d, Btn1a1, Dyrk1a, Usp19, Tmed4, Cnbp, Cops6, Ddx6, Ikzf2, Gm29609, Zfp280d, Cndp2, Dhx30, Glce,
Pcnx2, Tomm6, Slc9d1, Ndufb2, Myrip, Sez6, Setbp1, Prkg1, Nmnat1, Cd59a, Rgs5, Smim11, Cox7a1, Smad2, Sap30, Cacna1h, Rnf41, Ct47, Tex10, Maco1, Gm11175, 2210016L21Rik, Ext2, Pcbp2, Serinc4,
Eef2k, Slc11a2, Mfsd1, Gm6658, Mrgpra6, Atp7a, Micu1, Tecrl, Rbbp6, Dtx3l, Fbln7, D17H6S53E, Slamf7, Grsf1, Paxbp1, Aftph, Spata1, Gabpb2, Prpf4b, Hlf, Slc39a3, Nsmce4a, Fut7, Gnai3, Ramp3,
Axdnd1, C1qbp, Arpc1a, H2ac22, Tmsb10, Slc35d2, Nolc1, Tmem179b, Pomt2, S1pr3, Atg4c, Sigmar1, Gm27021, Ppp4r3a, Rnpep, Scube3, Smim24, Nudt14, Sox7, Snx3, Hps4, Eepd1, Pex11b, Ptprn2, Igfals,
Nckap5l, Mcm10, Tcf3, Or13a18, Arid3b, Ptpn23, Sdf2, Zfp963, Akap10, Sccpdh, Med1, Ubtd1, Git2, Ap4e1, Enox2, Wdr77, Dlgap1, Rnf38, Sv2b, Klf8, Gm29394, Tfe3, Yod1, Acbd4, Rad23b,
Sesn3, Mob3c, Rnf128, Ehd4, Fam227a, Cbr1, Pdxp, Zfp791, Myo5a, Ndufaf6, Ca5a, Pygl, Gcfc2, Septin11, Gap43, Pum2, Nt5dc1, Tspoap1, Rmi1, Rpl35a, App, Camk2n2, Ppfia4, Blmh, Bmal1,
Hirip3, Trub1, Raver2, Mkx, Nmral1, Iqck, Atp5f1c, Ube2g2, Taldo1, Nup107, Smarcc1, Emc4, Zfas1, Uckl1, Snrpb, Amfr, Reep6, Myh13, Katnal1, Satb1, Anks1b, Postn, Dhx8, Fam169b, Slc15a4,
Wdr3, Pigg, Limk2, Rbfa, Zfp84, Mfsd12, Txn1, Rabep2, Nudt18, Homer1, Trav6d-4, Cct6b, Ccar1, Taf4, Paqr4, Tmem176a, Map3k10, Slc60a2a, Phf11b, Gatad2b, Mboat1, Mettl23, Tax1bp1, Xrn1, D930048N14Rik,
Mad2l1, Gm28042, Kat6a, Lrfn1, Dync1i1, Tbl3, Ccdc124, Ankrd12, Slc25a16, Leng8, Ankrd10, Stn1, Arfgef3, Zfp69, Bap1, Fbxl6, Zfp768, Eapp, Pnpla8, Fn1, Scn5a, Bola1, Atxn3, Sh3bp5, Idh3b,
Ctxnd1, Eeig1, Mfap3, Actn1, Elmod2, Adgrb3, Hpse, Paox, Rad51d, Pacc1, Taf7, Srgap2, P2ry14, Cend1, Qsox1, Ms4a4b, C730034F03Rik, Mbtd1, Dpysl2, Ino80, Rusc1, Arid1b, Zgrf1, Efl1, Ntpcr,
Gnb1l, Clstn1, Fbxo30, Atg16l2, Kpna1, Sh3bgrl2, Smim17, Gm26965, Phf12, B4gat1, Adamts17, Vangl1, Dnaja2, Sez6l, Slc4a11, Efcab6, Hspb6, Plcl1, Samd9l, Eif4ebp1, Nkrf, Rabl2, Cep20, Golgb1, Actr2,
Fgd4, Hapln4, Aldh6a1, Kdm2b, Selp, G6pc3, 3110070M22Rik, Ppox, 4930558K02Rik, Uck2, Muc13, Vps45, Cdyl2, Msrb2, Spink10, Scg5, Pola2, Ttc7, Zmiz2, Ptp4a2, Usp33, Vpreb1a, Zfp592, Ttc39c, Klhdc8a,
Ints13, Mrpl16, Slc25a3, Pdzd7, Zmiz1, Enkur, Gpaa1, Dctn5, Spats2, Cfl1, Itgb7, Iqgap1, Zpbp, Fbxo48, Tbc1d32, Spsb4, Mbtps2, Alkbh8, Ppp1r2, Pofut1, Gpatch2l, Psmd7, Haus1, Ntn3, Cep162,
Setd1a, Tanc1, Psmg4, Rab22a, Isyna1, Cd300c, Xbp1, Cfap157, Ybey, Dcakd, Psen1, Rabac1, Fabp3, Adss2, Igkv3-7, Tmem220, Sap30l, Klc3, Txnl4b, Ppp3cc, Rpl39l, Ppa2, Rec114, Pfn1, Immp2l,
A130057D12Rik, Chst3, Yipf6, Chst14, Prpf4, Gimap5, Apba2, Mcrip1, Slco2b1, Manea, Prelid3a, Slc22a5, Cmpk1, Stub1, Brd1, Cep350, Lemd3, Dennd1a, Scyl1, Nmi, Psg16, Zhx3, Zfp953, Tacc1, Aldh1b1,
Spred3, Efcab11, Fitm1, Tagln2, Fzd4, Tbc1d9b, Medag, Atf6, Cenpe, Crybb3, Rtn3, Psmd14, Itgb2, Trappc8, Top2a, Rassf7, Dipk2a, Wdr76, Zfp354a, Tmem240, Myo1d, Acsl3, Virma, Adgrb1, Dennd4b,
Zfyve9, Snx19, Cacna1d, Kbtbd2, Tekt5, Tgm2, Or8u8, Arhgef3, Megf11, Zfp420, Kmt5a, Il12b, Togaram1, Arpc1b, Zbtb7c, Ripk3, Ccm2, Prdm2, Fam171b, Kcnh4, Atxn7l2, Cptp, Cenpm, Spata2l, Slc33a1,
Tipin, Lin9, Zfp414, Cspp1, Efhd2, Gas2l1, Rps3a1, Nub1, Gm14326, Ptdss2, Nrg2, Frmd4a, Npy1r, Ube2d1, Ccdc141, Snap23, Fbxl21, Stk16, Uspl1, Ift56, Prep, Zfp12, Ciao3, Apool, Shcbp1,
Smyd2, Asb1, Stx6, Zbtb35, Upp1, Myl6, Sdhd, Dcaf1, Or51a10, Afg2a, Pramel12, Bag6, Fbxl9, Cox7a2, Bcdin3d, Npc2, Ier3, B3glct, Zcchc9, Ppig, Hspb1, Syt14, Pnpla2, A330017A19Rik, Klhl2,
Mettl26, Drap1, Tigd2, Vezt, Gbp8, C2cd3, Adh4, Tac4, Wdr4, Trim62, Acad12, Hells, Hnrnpa2b1, Lztr1, Tmem86a, Pik3cb, Cnih4, Lhfpl2, Isoc2a, Zbp1, Fignl1, Slc35a1, Gramd1b, Cgref1, Acsbg3,
Purg, Rph3a, Ackr3, Susd6, Rnf181, Zfp354b, Bclaf3, Spcs2, Rrp7a, Hand2, Elmod1, Nt5c1a, Lonp1, Cfdp1, Gpank1, Traip, Snapc2, Katnbl1, Arnt2, Cep170b, Snx24, Usp43, Cenpw, Pgpep1l, Ceacam2,
Dnah17, Mob3b, Ftl1, Dcaf13, Iftap, Zfp407, Rhpn1, Slc16a6, Zzef1, Csnk1g1, Ncmap, Mrps15, Tmem117, Sult6b1, Ldha, Nat14, Rfc5, Sh3pxd2b, Fbxl12, Jade1, Dnaaf1, Trp53i13, Msx1, Phf10, Rpl29,
Specc1l, Trappc4, Proser2, Ilf2, BC025920, Plk1, Crisp2, Tmem9, Tacc3, Atg4d, Psmd1, Inka2, Gm10032, Arhgap45, Fis1, Ppp1r14b, Klhl21, Atp8a1, Zkscan2, Ddx4, Cd86, Fosl1, Mtus2, Slc25a53, Pdik1l,
Rab30, Klhl35, Baz1b, Asb3, Gna11, Fkbp2, Fndc7, Alg10, Mmp25, Smim45, Sdcbp, Marchf8, Rnaseh2a, Usp39, Axin2, Tmcc1, Ctdspl2, Lgi3, Calml4, Lmnb2, Cox7a2l, Ect2l, H2aj, Gata1, Prf1,
Mbnl2, Tomm40, Tcp11l1, Rc3h2, Arfgef2, Mrpl47, Cenpp, Dlx1, Bin3, Gata3un, Cox5b-ps, Gpr20, Phlpp2, Grap, Pkp1, Phf19, Alkbh6, Klf3, Eif1ad, Lrrc61, Ankrd13c, Fgd3, Ccdc167, Ggta1, Kctd21,
Tmem184c, Ppp3ca, Tcaf2, Fmr1, Ccnyl1, Uba52, Sox5, Anapc1, Dpp9, Psme4, Hadh, Tsen34, Atp5mk, Hrh3, Lrrc51, Bcs1l, Il15ra, Rbm4, Aggf1, Tm6sf1, Usp46, Trim44, Spon1, Mrpl10, Zfp24,
Trav7d-4, Igf2bp3, Cnnm3, Wdsub1, Crtc3, Cul4a, Rtcb, Mapre2, Tceanc2, Pik3r3, Cstb, Aspa, Dtwd2, Idi1, Hps5, Pfdn2, Thy1, Gosr1, Pagr1a, Wdpcp, Prkce, Btbd19, Smg6, Atg4b, Zfp821,
Mapkbp1, Tmem158, Zc3hav1, Gclc, H1f8, Itln1, Pdha1, Jmy, Mppe1, Recql, Hmga1, Txnrd3, Npc1, Itih5, Dctn4, Ndufa8, Hif3a, Twist1, Atxn2, Efna1, Dgkd, Bcl7a, AU041133, Ccl27a, Arhgap6,
Rp2, Tor1aip1, Egfl7, Mtfr2, Arvcf, Ift43, B230307C23Rik, Gstz1, Hexim2, Rpl36, Nutf2, Gimap1, Abca2, Ppp1r9b, Arl6ip1, Ep400, Txnrd1, Ssx2ip, Nanog, Stradb, Mms19, Lrrc14, Sun1, Ercc8, Dnajc11,
Kcna3, Zfp708, Mn1, Atp7b, Rps27, Nupr1, Rnf208, B430305J03Rik, Cpsf4l, Fbln1, Pigyl, Ankrd6, Zfp981, Gyg1, Smarcal1, Kcnt1, Snx14, Fmnl3, Atp6v0d1, Abcd3, Kif21a, Sipa1, Kansl2, Pds5a, Lrrtm3,
Tra2b, Trappc14, Atoh8, Gtf2a2, Braf, Polk, Klc2, Psme2, Tusc3, Psmg2, Mtx3, Glg1, Gtpbp6, Kat2b, Inpp5b, Cnga3, Fbxo25, Il18r1, Rpl7l1, Zbtb42, Taf15, Ormdl1, Hhatl, Trav14-1, Etf1,
Ccdc32, Pkib, Meiosin, Cnot3, Dnah7b, Rps10, Tia1, Sgo2, Nhp2, Synrg, Mtmr12, Cd160, Cbx1, Rock2, Bacc1, Sez6l2, Aif1, Pcnp, Nup62cl, Eif2s1, Plpp7, S100a7a, Zfp74, Zfp40, Rpl13,
Fam120b, Psrc1, Ncapg, Spaca9, Ubl5, Lhx6, Slpi, Tsc1, Xcl1, Cwf19l2, Kcnt2, Ttc9b, Gpt, Lpar1, Fabp4, Atg2b, Slco4a1, Tspyl2, Trappc5, Dsn1, Dctn6, Psmc2, Sidt2, Rbpjl, Plekha7,
Pdap1, Bckdhb, Ca10, Smg1, Med29, Adm, Cog1, Fam90a1b, Unc80, Sdhc, Ehd2, Mrpl41, Fam217b, Lrrc23, Commd1, Vta1, Smdt1, Ppp1r36, Smarcb1, Usp38, Atp6ap1, Foxn3, Ifna1, Rasl10a, Arhgef12,
Cyp39a1, Dusp12, Ncbp3, Snx29, Bod1, Stag3, Zfp148, Arfgap3, Pus10, Fads6, Vamp1, Gchfr, Pcna, Rab3il1, Ivns1abp, Hcn2, H2-Q7, Rasd2, Adam32, Traf3ip3, Hsd17b14, Chmp7, Gm28044, Got1l1, 9530068E07Rik,
Arhgap24, Fchsd2, Arpc5l, Dnajc18, Oas1c, Col2a1, Cdh17, Tmeff1, Dnajc14, Ess2, Lrrc8c, Rmdn3, Sufu, Fth1, Wwc2, Hpf1, Hycc1, Ddx50, Atg5, Slc52a3, Neu2, Mrps2, Rad50, Tyrobp, Cyb561a3,
Wiz, Nkap, Cox4i2, Gm10840, Usp30, Zfp958, Ctsl, Pisd, Anapc4, Trmt10a, Optc, Bag3, Pdpk1, Hcls1, Mutyh, Pnldc1, Sds, Zbtb26, Sdc1, Vps72, Oas1g, Lrrn3, Igbp1, Mapk8ip3, Alg9,
Pgap6, Mroh7, Kctd1, Tpst1, Ncoa5, Sod2, Bloc1s6, Srsf3, Hp, Trim41, Bhmt2, Ghr, 2410002F23Rik, Ndufa9, Tcea1, Dnaaf3, Nfu1, Whr1, Cyfip2, Rhou, Vps52, Lbx2, Chpt1, Gla, Aamdc,
Gnpnat1, Slc38a10, Ssh2, Irak2, Scrn3, Cyp20a1, Hdc, Phf24, Plcz1, Taf5l, Rxylt1, B4galt5, Cyth4, Prdm15, Def6, Kcnd1, Map3k3, Cmc1, St7l, Trmo, Sh3glb1, Saxo2, Rgs3, Aox1, Ino80c,
Vamp2, Rnf123, Tmem141, Shb, Tmem33, Ndufaf7, Riok3, Grin2c, B3galt1, Arap3, Amd1, Crtc2, Fubp1, Fancc, Tnfrsf8, Tdrd7, Mrpl32, Sox12, Kcnc3, Gm20521, Dnajc19, Cartpt, Fgf2, Ociad1, 1810024B03Rik,
Lrrc1, Kiz, Gpr19, Nab1, Tacc2, Dip2b, Unc13a, Myh6, Fndc8, Uqcc4, Lrrc36, Hs6st1, Fam53a, Lman2l, Smu1, Gimap6, Usp15, Mtrr, Rpl8, Dand5, Clint1, Nectin2, Hint2, Ndufs3, Vsig10,
Tyw3, Ppp2r5b, Tpk1, Lrtm2, Rbbp9, Rap2a, Vamp3, Desi2, Wdr59, Pxylp1, Nfkbiz, Cdr1, Hemk1, Kcnip2, Ctif, Hacd1, Igf1r, Arih2, Mrpl27, Spryd4, Fancf, Tnpo2, Yeats2, Kifc5b, Mapk8ip2,
Prss16, Zcchc17, Dclk1, Cdk11b, Hnrnpul2, Chmp4b, Inafm2, Zbbx, Rassf8, Saysd1, Ccdc50, Cd6, Sp4, Gnrh1, Csgalnact2, Rspry1, Lmntd1, Ksr2, Scimp, Extl2, Maml1, Timm17b, Frg2f1, Cdk12, Parvb,
Idh2, Lrp8, Ndufaf8, Thap1, Mpp7, Ndufaf2, Pxdc1, Glis3, Gigyf1, Cct2, Tgfb2, Timm22, Gpr137b, Dpy19l1, Srd5a1, Hsf5, Lrrfip1, Xpo1, Prpf19, Id3, Alg11, Stpg2, Rpn2, Dph5, Bbs12,
Creg1, Lamtor5, Glmp, Gid4, Sart1, Rhpn2, Scpep1, Dcaf11, Mzt1, Plekho2, Tmem256, Abcb7, Rab11fip3, Gad2, Nrgn, Odf2, Gm28557, Tns1, Pkd1l3, Dbnl, Cdc42ep3, Wwc1, Mcam, Zbtb40, Mvk,
Tax1bp3, Cyrib, Ifitm10, Sec31a, Gm14401, Zdhhc17, Ostf1, Fbxl17, Ctxn1, Traf4, Dnaaf10, Treml6, Alpk1, Nipa2, Clk3, Fam227b, Zfp952, Emc8, Kif3a, Peak1, Agbl4, Apbb2, Mrpl50, Map2k7, Spint2,
Crebl2, Cited4, Slc30a5, Rnf25, Or12j3, Kctd3, Dgkq, Sugp2, Tfam, Hspa4l, Katnip, Nrtn, Atp1a1, Vars2, Srrm3, Timp4, Traf1, Ywhaq, Dpp7, Brd4, Pcid2, Mtfp1, Paqr3, Usp13, Gm28041,
Dmc1, Pam, Heyl, Zfp114, Trmt6, Eefsec, Cnpy4, Smpd2, Sec61g, Mapk8, Rps4x, Eif2b2, Trank1, Cdkl3, Wdr89, Phlpp1, Eif5, Sik1, Ifitm2, Hmga2, Pakap, Diaph2, Utp14b, Tmem176b, Ogfod1,
Fyttd1, Xkr6, Cramp1, Ppp6r3, Msmb, Slc16a11, Clgn, Mnmip1, Skap1, Gk5, Xntrpc, Lamp2, Cd83, Pepd, S100a2, Tmem102, Otub1, Zfp658, Slc17a6, Epor, Shank1, Fzd5, Lpcat4, Rbm33, Scrt1,
Dennd2d, Amer3, Dvl3, Tmem203, Polr1has, Necab2, Hars2, Ptpn7, Tmem106c, Cimip5, Ccdc91, Nr1d1, Dnah14, Cab39, Fes, Ibtk, Gpr35, Vstm4, Adsl, Rnf126, Rph3al, Cdc42bpb, Usp42, Rpgr, Kif15,
Kctd5, Paxip1, Rreb1, Abcc2, Ptov1, Amigo1, Tshz1, Cyb5r4, Arsk, Ndufa12, Echs1, Pdcd10, Ap3b2, Cdk1, Garnl3, Tm4sf5, Sfxn2, Crim1, Zc3hav1l, Meis3, Mpv17l2, Def8, Naca, Erlec1, Cwc27,
Ccdc89, Coq9, Mospd3, Hk1, Tmem107, Ush1g, Ppm1h, Cdc25a, Syngr3, Tbc1d24, Smad6, Lins1, Ptcd3, Cavin2, Pold4, Ckmt1, Ebpl, Gm28047, Magi1, Ndrg4, Bcl2l14, Matr3, Gm12830, Camkmt, Sox30,
Mims1, Apoo, Bcl6b, Psme1, Cybc1, Fktn, Hic2, Pgap1, Grm6, Tmf1, Arb2a, Aldh9a1, Gca, E2f8, Rasl10b, Rnf138, Ces1a, Eif1, Ube2f, Cdkn2d, Srl, Rfx5, Sord, Galk2, Gale,
Tbc1d1, Hs3st2, Dnajb5, Klhl42, Tubg2, Uqcc6, Niban1, Gmppb, Ndufs7, Lrrc3c, Mical2, Mocs3, Arfgap2, Atg9a, Fam221b, Lgr5, Ppp4r3b, Akt1, Zdhhc21, Ddhd1, Dusp11, Tulp1, Ywhab, Zfp85, Fam114a2,
Echdc3, Plgrkt, Alkbh7, Eral1, Naga, Bhlhe41, Clspn, Atp6v1g2, Gsto2, Foxj3, Ntaq1, Cox6c, Exosc10, Tesc, Pcolce2, Dapp1, Gngt2, Lrig1, Mapk1ip1l, Eaf2, Prrt2, Pdp2, Blnk, Rwdd4a, Kmt5b,
Prcp, Hnrnpu, B3galnt1, Foxj1, Psma1, Dag1, Frat1, Vegfb, Map4k5, Hook2, Isg20l2, Vps13c, Csf1, Washc2, Qtgal, Snrnp200, Insr, Larp1b, Cyb561d1, Rfc1, Zfp941, Utp11, Unc13b, Tsg101, Hnrnpdl,
Bbs7, Gria2, Ramp2, Blzf1, Elmo2, Padi2, Gask1b, H2ac8, Zmat1, Cep19, Fundc1, Mcm2, Helz, Gm28043, Mtus1, Isca1, Dlgap5, Prdm10, Mrpl51, Klhl9, Rdm1, Bhlha15, Styx, Zswim7, Trim13,
Srxn1, Actl6b, Rps20, Mcf2l, Abhd4, Coq4, N4bp2, Axin1, Ccdc170, Arhgef15, Nap1l3, Ankrd39, Pi4kb, Timm17a, Supt5, Mtfr1l, Bloc1s2, Supt16, Slc11a1, Dda1, Ccne1, Krit1, Srebf2, Cdk20, Spata22,
Casp8, Cd46, Kdelr2, Smim29, Snrpa1, Napepld, Itga10, Rgp1, H1f4, Ccbe1, Stimate, Egln2, Ncstn, Snx8, Gcc1, Zscan5b, Zbed4, Arhgef39, Cct8, Zdhhc18, Plekhg5, Adcy3, Unc5b, Erbb2, Tmem39b,
Cfap221, Map4k3, Susd4, Ccdc106, Smpd5, Abhd5, Sgf29, Tom1, Wwp2, Ccdc146, Ubl3, Slc71a2, Ppp5c, Gucd1, Kcnab3, Camta1, Foxk2, Arl5a, Tnfaip8l2, Pgm1, Sack1b, Rae1, Mcph1, Slc25a11, Itgav,
Klhl3, Dlg4, Ube2g1, Atm, Gpc5, Tmco4, Xrra1, Setdb2, Ubr7, Cherp, Hcn3, Dscc1, Ighv1-67, Msrb1, Ca3, A430033K04Rik, Kif20a, Plekha5, Ass1, Nat8f1, Cltc, Uba2, Acap1, Gm20458, Psmc5,
Mybbp1a, Zfp583, Nipsnap3b, Dld, Cd300lg, Rnft2, Pml, Zfp3, Entpd1, Smurf1, Mgll, Rer1, Arhgap15, Atp5mj, Mterf3, Nras, Adck5, Ypel4, Ctla2a, Shroom1, Rab14, Sh3rf3, Mog, Ubl4a, Oaf,
Armh3, Prpf3, Rhbdd2, Cep76, Pcbp4, Camsap1, Pde4c, Cmpk2, Marveld3, Fads2, Gtf2f2, Uqcrq, Mdh1, Slc9a6, Eif6, Iqce, Tmem100, Rag2, Ciao2b, Urb1, Zmynd10, Rchy1, Zfp2, Smim5, Nanos1,
P3h4, Pvalb, Arl13b, Castor1, Hnrnpab, Tent5c, Trpm7, Sil1, Dock4, Erlin2, Wdr25, Enoph1, Pax6, Surf4, Cln3, Map3k15, Zfp830, Arid5b, Cyth3, Dhx35, Ndufv2, Ppp2r3d, Wdr70, Irag1, Spta1,
Dcaf6, Lamc3, Aicda, Pid1, Gmip, Suco, Trpm5, Nek7, Agxt, Arhgef5, Pycr2, Ccdc28b, Gm3739, Elovl7, Mtor, Gfi1b, Tmem263, Tmem70, Zfp213, Pcdh9, Txndc17, Snip1, Maged2, Ppargc1b, Gpr149,
Lrrn1, Ajm1, Zc3h6, F830016B08Rik, Tpm3, Prelid3b, Rfesd, Acvr1b, Zfp11, Smg7, Ggps1, Spdya, Phf8, Pgm2l1, Angel1, Plcd3, Ccdc122, Bend5, Pou2af1, Arid3a, Pcdh8, Nampt, Sar1b, Hipk4, Utp25,
Arsi, Fam204a, Slc39a14, Adcy6, Polg, Gm9949, Mrpl42, Impdh2, Rasgef1b, Dock1, Pip5k1b, Cript, Foxf1, Cyp7b1, Zc3h12a, Nit2, Kars1, Oat, Six1, Nt5c, Memo1, Atl2, Itpkb, Tppp, Gper1,
Rragb, Slc12a4, Nphp1, Fras1, Ltbp4, Gm10643, Pdrg1, Pabpn1, Rnaset2b, Rpl10, Sf3a2, Actr10, Smarca5, Clpx, Ube3b, 6430550D23Rik, Itgbl1, Qars1, Agfg2, Esrp2, Pus3, Dnmt1, Ift140, Btd, Map2k6,
Zfyve26, Furin, Gdpgp1, Speer1d, Decr2, Ighv1-13, 4930503L19Rik, Casp9, Mix23, Mcm8, Gucy1a1, Arl3, Upk3bl, Rpl34, Ocel1, Nxnl2, Cox6b1, Syndig1l, Pex14, Prr12, Trpt1, Arpin, Gm14418, Pikfyve, Gstt2,
Gtpbp3, Bpnt2, Hs3st3a1, Nudt2, Trbv31, Tgfb1i1, Rab8a, P2rx6, Plppr2, Gm11168, Trav16d-dv11, Trim9, Mia2, Slc16a13, Fam111a, Hsbp1, Stag1, Psmf1, Pole2, Rsl24d1, Ppip5k1, Cntrl, Ube2h, Ldb1, Aldoc,
Bfsp2, Ttc9c, Clec2d, Kdm1b, Prrc2a, Kctd9, Mrpl40, Commd7, Thop1, Hnrnph2, Tmem131l, Nol12, Tlr9, Snx27, Ercc4, Cdk5rap1, Exosc5, Ppcs, Zfp709, Xrcc5, Fgfr1op2, Sec24d, Nudt1, Mtfmt, 2410137M14Rik,
Pgd, Brip1, Asrgl1, Zfp652, Abt1, Zdhhc12, Cops3, Aar2, Tmem270, Dnah11, Map7, Zfp697, Rasa2, Thbd, Tg, Cpt1c, Pinlyp, Nr2c1, Gm14325, Exosc7, Gfra1, Atl1, Wfdc10, Ppme1, Rara,
Sh2b2, Dmac2l, Zmym3, Narf, Gm20431, Tango2, Cnot12, Niban2, Polr2m, Mgst3, Ccny, Ncbp2as2, Bag1, Golph3, Coro1a, Sbds, Cycs, Crls1, Amdhd1, Zfp90, Vwa5a, Hgfac, Thg1l, Tiam1, Lancl1,
Rab36, Sfmbt2, Eif5a, Hyi, Gm13278, Sik2, Tbx15, Antxr1, Pbx3, St3gal6, C1ra, Zdhhc16, Nsrp1, Rgs7, Arf5, H2-Ab1, Slc25a26, Atg14, Arhgap12, Faap20, Lca5, Brap, Sec24b, Bmp8b, Apbb1ip,
Col4a2, Tspo, Ufl1, Gm28778, Tef, Hcfc2, Pdp1, Cabp1, Zswim1, Coro7, Taok2, Fxyd4, Cbarp, Acox1, Scd2, Mlf2, Pno1, Armcx6, Map1lc3b, Hus1b, Trbv3, Anxa2, Cdc42ep2, Wdr38, Zfp128,
Zfp36l2, Hadhb, Tkt, Rpl37a, Nexn, Pskh1, Dock6, Cdc37l1, Zfp729b, Ccdc160, Dop1a, Nxph3, Acvr1c, Hnrnpul1, Rab25, Ndufb5, Coxfa4l3, U2surp, Hikeshi, Pald1, Pax5, Syngr2, Mcoln1, Cop1, Ankrd44,
Hspe1, Cyp2s1, Men1, Atp2a2, Spryd3, Trim30a, Kbtbd12, Micos13, Ptpn6, Ralgapa1, Bmpr1a, Dapk3, Erc2, Pyroxd1, D430041D05Rik, Fzr1, Shisa7, Prdx3, Lpin1, 2510039O18Rik, Fhip2a, Akt3, Haus7, Noc2l, Shox2,
Cdc123, Mdm2, Pik3ap1, Anapc15, Fdxacb1, Wnt16, Ccna2, Hdac1, Ubox5, Rtn2, Pheta2, Hook3, Phgdh, Cd320, Zfp747l1, Elmo3, Sap30bp, Sec22b, Dyrk1b, Rinl, Sorl1, Tnfsf10, Parvg, Opn3, Lrfn2,
Magi2, Hes2, Ndufaf1, Ifi35, Trp53i11, Iqgap3, Csnk1g3, Prmt9, Fbxw5, Gsk3a, Kit, Sh3yl1, Chek2, Ptpn2, Adamts7, Cisd2, Cpsf4, Lgi1, Peli1, Haspin, Zbtb8a, Asb7, Zfp113, B9d1, Ptk2,
Slc10a7, Timp3, Ugt8a, Sema6c, Blcap, Ints14, Sac3d1, Tmem200a, Sulf1, Nip7, Ctu2, Kremen2, Spock1, Ighv1-56, Aspscr1, Itpripl2, A730061H03Rik, Med7, Hnrnph1, Gm20403, Brd10, Klrk1, Akr7a5, Rpe, Lypd4,
Csde1, Cacna1g, Cog3, Ttc27, Mcee, Qpctl, Ccz1, Lmf2, Ptges3l, Odad1, Litaf, 1700010I14Rik, Sesn1, Tox4, Zfp942, Klc4, Zfp273, Dtd2, Apex1, Dennd1c, Uqcrh, Zfp319, Vapb, Dcaf8, Irf9,
Vamp5, Zscan22, Ddx19a, Arhgef10l, Dusp9, Rbx1, Hilpda, Eif3d, Cfap53, Acot7, Acp5, Psmd2, Otud7b, Gm973, Adamts6, Elovl1, Nedd1, Ctdnep1, Gm9903, Pde11a, Nosip, Ophn1, Rsrc2, Uaca, Adss1,
N4bp1, Acsm3, Crybb2, Acot8, Isg20, Chchd1, Klf13, Riox1, Pitx3, Med13l, Zfp784, Ap3b1, Rerg, Cdpf1, Cib2, Ckap2l, Scarb2, Zfp46, Borcs8, Lzic, Cnksr3, Mfsd6, Cdkn3, Them4, Arhgap25,
Znfx1, Camk2b, Pcdhgb5, Leprot, Il12rb2, Atp2b1, Ghitm, Gm10308, Rnf121, Fam220a, Gpx3, Dnm1l, Nrbf2, Ppt1, Hnrnpr, Ube2e2, A830005F24Rik, Kcna2, Bmp4, Mynn, Flad1, Myof, Zdhhc4, Timm44, Bcorl1,
Aqp3, E130116L18Rik, Nupr2, Mrpl14, Krt18, Osbp, Rrp1, Klf5, Mt3, Trim21, Map3k8, Slc36a4, Psmc3ip, Rbsn, Ttyh1, Coa3, Ncr1, Lamtor2, Eif2ak2, Hoxa6, Sfswap, Dnajc30, Myo18b, Grik4, Ccr7,
Adi1, Tmem156, Fam222a, Galnt1, Zfp174, Fancm, Fasn, Napg, Ssr1, Arhgap21, Farsa, Rab11b, Pdpr, Arhgap26, A530084C06Rik, Slc6a4, Fez2, Fam168b, Usp16, Ranbp9, Fam98b, Csrnp2, Tab1, Mfsd8, Ly6g6c,
Mst1r, Vgll4, Ciart, Meis1, Rp9, Lactb, Gbp10, Spout1, Usp9x, Gsn, Bltp3a, Alcam, Nfxl1, Ank, Tfap2c, Eml2, Hmcn1, Naa10, Usp8, Lypd9, Vcl, Kifc2, Lmod3, Pou6f1, Ccin,
Txndc9, Thap3, Trav6-1, Timm8b, Spata17, Fam47e, Atpsckmt, Prr14l, Thnsl2, Aqr, Sec24c, Taar6, Zfp1, Nbeal1, Mepce, Atp9b, Icosl, Med30, Nudt21, Atg2a, Ifit1, Csnk2b, Lad1, Ryk, Rpl26,
Luc7l, Tarm1, Acoxl, Lars1, Mettl25, Entpd7, Bcat1, Knstrn, Rad54l, Shq1, Atp5f1e, Sin3a, Slc19a3, Dync2li1, Gm525, Tbce, Dip2c, Adam5, Kctd6, Tnfsf12, Ncapg2, Pde9a, P3h2, Tmem219, Gng7,
Elavl4, Angptl3, Gm42688, Nmt1, Csdc2, Ube2b, Ppl, Nek4, Rnf227, Leo1, Fstl4, Maip1, Gm11042, Serpini1, Cmah, Abhd3, Vps29, Chrna7, Zfp641, Zkscan17, Tpra1, Ppm1b, Psmc3, Numb, Ecm1,
Dnajc25, Rps26, Mettl16, Mpped2, Tmppe, Aplf, Chid1, Gtf2h4, Pde6d, Tmbim4, Galk1, Spata18, Synpo2l, Aco2, Plekha3, Smim13, Tmem144, Garre1, Tgfbr3, Tbcc, Rflnb, Nol4l, Abhd10, Rab11fip4, Crybg1,
Ubr1, Ankrd54, Bud13, Olfml2b, Cdkn1b, Fam193b, Fa2h, Lzts2, Arhgap27, Ifit2, Begain, Fam20b, Jdp2, Dpagt1, Atxn10, Apex2, Pofut4, Slc7a5, Itgb1bp1, Snrpd3, En1, Kri1, Ypel2, Palb2, Src,
Oga, Osbpl1a, Pyurf, Chmp2a, Golga4, Dnajc13, Spp1, B2m, Ppp2r5a, Nhej1, Gm9936, Zfp706, Ankrd42, Rnf214, Ubap1, Fhl2, Ifi27, Atxn7l1, Akap13, Il34, Sema3b, Pgls, S100a1, H2-Q4, Gfer,
Sorbs2, Smarcd2, Il20rb, Mtap, Grina, Adgrg6, Zhx1, Errfi1, Fhip2b, Krr1, Acin1, Zfp619, Radil, Eif2s3y, Cdca4, Fam151b, Cdc42ep1, Rhobtb2, Cntnap5b, Dis3, Dyrk2, Gm20661, Map3k11, Fgf11, Xpnpep1,
Ate1, Ogg1, Ube2d2a, Casc3, Socs1, Atad3a, Asic3, Dok3, Pigz, Npr3, Ccdc172, Ksr1, Ttc38, Hap1, Cdin1, Foxp4, Col6a3, Mbd6, Gadd45b, Parp16, Tafa2, Ndufb7, Coq3, Scamp3, Hdac10,
Nmt2, Rangap1, Rbm7, Tspan33, Cd3d, Plaat1, Gm5444, Nfib, Zfp866, Chrm5, Nom1, Mettl17, Arpc2, Tmem115, Zbtb18, Xk, Psmd11, Adra1b, Gtf2i, Ccdc97, Ubqln4, Tmem14c, Csnk1d, Arl15, Zfp160,
Med13, Tbx3, Lipt2, Rbms2, Rbm5, Bad, Banf1, Foxred2, Yipf1, Gtpbp10, Kti12, Ssbp2, Ccdc87, Eif4g3, Mtnd5, Mpc1, Dcaf7, Tctn3, Lyrm4, Fbxo31, Itpr2, Smarca4, D2hgdh, Rhbdf1, Gata4,
Aim2, Cenpi, Rbpms2, Slc27a2, Igkv2-137, Aen, Ccdc43, Sox11, Poldip3, Igdcc4, Sos2, Smad3, Mgat4c, Calm2, Smim7, Nsun4, Nudt22, Lsmem1, Alkbh2, Rnf207, Xab2, Fahd2a, Cimap2, Kank2, M1ap,
9430015G10Rik, Cnp, Smad4, Zfp467, Gzmb, Ypel1, Myo15a, Gapdh, Snapc1, Zbtb37, Spink2, Vps26b, Prmt2, Ezr, Zfp946, Tmem39a, Plcg2, Kctd11, Ankle1, Gbp2, Dennd2c, Rit1, Fryl, Umps, Man1b1,
Tle6, Schip1, Golga2, Fbxl5, Rnf187, Ube4a, Anapc11, Arl8b, Neurod2, Epm2aip1, Zfp457, Ist1, Echdc1, Irf2, Abcb8, Igkv6-14, Nsun5, Cdc34, Ddx1, Nme9, S100a13, Eps8l2, P2rx5, Zfp759, Prpsap1,
Mroh1, Cd101, Fblim1, Foxs1, Pcp4l1, Cadm1, Letm1, Pip4k2c, Letmd1, Usp4, Tnfrsf11a, Gcc2, Atrx, Zdhhc2, Pygb, Ythdc1, Clptm1, Cntrob, Slc2a6, Actr6, Zfp871, Cpped1, Dmap1, Cblc, Rpl23,
Tbc1d14, Efcab3, Erg, Plk2, Zbtb11, Tmx1, Wnk2, Sectm1b, Ifitm1, Plcxd1, Pbx4, Tlnrd1, Cd200r4, Celf5, Otulinl, Tusc1, Bckdha, Ropn1l, Zfp267, Rnf213, Stx2, Tmed7, Timm10, Gm9925, Dhx32,
Ermp1, Cdkn2a, Foxe1, Batf2, Inha, Aqp5, Nfkbie, Map3k4, Kdm3a, Slc12a2, Sft2d2, Capn1, Fabp12, Il1r2, Hgs, Tnfrsf12a, Secisbp2, Piezo1, Senp6, Dynlt3, Usp21, 4930544D05Rik, Cyld, Gm20715, Tmem132a,
Dnmt3a, Taf1, Asb6, Slit3, Atp6v1d, Rcan1, Arhgap17, Exoc8, Tex19.1, Trp53inp2, Ptrh1, Dusp23, Sparc, Kctd18, Ppp6r1, Slc35a4, Cep68, Rexo1, Ptpn1, Zfp947, Cntnap4, Bicd1, Kbtbd6, Parp9, Dcp2,
Dmxl2, Nbdy, Dnajc4, Mrpl11, Mef2c, Fbxo17, Slc30a6, P2ry1, Pcyox1, Hspb9, Mtg2, Zeb1, Uba3, Pde8b, Sfxn3, Grpel1, Racgap1, Sfn, Or5a3, Ankle2, Cep57l1, Nwd1, Usp3, Tspo2, Ptbp2,
Tsr3, Esyt1, Cdca7, Zfp329, Plekhg4, Zfp618, Heatr3, Them5, H2ac21, Pkd1, Ccn1, Lcmt2, Alad, Tbrg1, Spry2, Sptbn4, Zfp275, Xpo4, Atic, Zfp281, 4930522L14Rik, Phf3, Cast, Pradc1, Zbtb46,
Xkr8, Ift57, Dalrd3, Trmt5, Orc1, Arid2, Acbd5, Cldn15, St3gal4, Pear1, Grk2, Sack1g, Tradd, Mgat5, Shisa2, Megf9, Ccnk, Nubpl, Actl6a, Rwdd1, Slain2, H2bc12, Uhrf2, Grk3, Magi3,
Hivep2, Cacng2, Aldh1l1, Nr2f2, Rgs19, Itga4, Ahsa1, Psenen, Coq6, Zfp202, Llgl2, Rhobtb3, C3ar1, Marchf2, 2310022A10Rik, Arf4, Dop1b, Gm10718, Spred2, Tex14, Samd5, Rnf125, Tmem123, Dusp10, Cdipt,
Iah1, Iqub, Tnik, Kpna2, Nanos3, Nudt7, Pnpla6, Vegfa, Nectin1, Arrb2, Pcgf3, Apobr, Gm20503, Swt1, Sec14l1, Ankrd60, Mtrf1l, Pip4k2a, Acvr1, Hdhd2, Mtg1, Cep78, Cnih2, Trbv23, Mettl8,
Bbs9, Kctd10, Serf1, Ctps1, Pipox, Kpna4, Tubgcp6, Kcnh2, Tex261, Taf5, Psmb10, Mitd1, Slc1a5, Insig1, Rrp1b, Ly6k, Crkl, Lpin3, Zglp1, Krabd3, Slc1a1, Rnf13, Hmg20b, Dcph1, B4galnt1,
Nkx2-2, Nckap1l, Sumf2, Trappc11, Them6, Pla2g4a, Zfp385a, Hoxa5, Suz12, Ncbp1, Gtf3c5, Upf2, Cbl, Plxdc2, Arfip1, Fgd6, Trim59, Gstm1, Chek1, Gabpa, Mmp15, Esrra, Cks2, Ccdc34, Mrpl57,
Ggnbp1, Gtf2a1, Atp8b4, Psd4, Osbpl2, Slc7a7, Fbln2, Cog6, Wdr19, Ap2m1, Tpx2, Sox8, Nmnat3, Fnbp1, Msantd1, Stc2, Ostm1, Ythdf1, Ptpn14, Fbll1, Naif1, Gphr, Sarm1, Cd247, Tango6,
Shfl, Dnah8, Mmadhc, Actn3, Mzb1, Ccdc9b, Prorp, Cyb5a, Ak1, Mindy1, Cops9, Ccno, Mrs2, Alg12, Klhl12, Rangrf, Usp1, Tppp3, Tmcc2, Mcrip2, Spcs1, 4921504E06Rik, Pmpca, Lrrc10, Gm10190,
Clpb, Atg13, Ankrd55, Tmem243, Zswim3, Gatb, Slc39a7, Zfp251, Adarb1, Ppp1r13b, Tex264, Ccdc62, Ccdc120, Cd36, Cks1b, Msrb3, Ttc5, Capzb, Asap1, Napsa, Trim2, Klf9, Flrt3, Lin37, Rhoj,
Kpna7, Sgpl1, Ica1l, Slc4a7, Abitram, Atox1, Lnpep, Arpp21, Ahsa2, Lrig2, Gskip, Rsph3a, Lbp, Mrrf, Trbj2-2, Noa1, Ppp1r15a, Cd81, Mrpl20, Dennd4c, Rpp40, Ssc5d, Hecw2, Ptges2, Pls3,
Peg12, Rpn1, Fcgr2b, Fam43a, Pkia, Smpd4, Pip5k1c, Svil, Plod1, Myzap, Dhrs7, Tbpl1, Prkcsh, Pdcd4, Grb14, Serpine1, Mns1, Kcnj8, Gpalpp1, Prrc2c, Tanc2, Hmbox1, Mga, Tasor, Rgs14,
Dnaja1, Mtx1, Sncb, Cad, Mkln1, Tut7, Ap3d1, Rtl8c, Reep5, Tmem185b, Bsnd, Washc1, Rxfp3, Dbh, Ndufb11, Slc30a4, Cetn3, Fkbp9, Eif3j1, Dapk1, Csrp1, Tmem108, Dhx15, Trim34a, Vrk1,
Wdr17, Eif3g, Rttn, Scn3a, Snx15, Ap5z1, Tmod3, Wif1, Ttc8, Trpc7, Mapkapk3, Thtpa, Map2k1, Pcbp3, Upk1a, Mgarp, Xiap, Prelid1, Il18rap, Slc23a4, Rfx7, Uba7, Septin2, Mastl, Ptcd2,
Crym, Qtrt1, Eme1, Uso1, Nup35, Ms4a20, Armc6, Ttll6, Ern1, Wdr5b, Cpap, Zfr, Hsp90ab1, Mad2l2, Grid2ip, Akt2, Gbe1, Ptpra, Ccdc39, Ola1, Xpo5, Ccsap, Olfml2a, Amt, Commd3,
Coa4, Fut2b, Rassf3, Coro2a, Nodal, Phlda1, Ca14, Gpr15, Hmx2, Pafah1b2, Gm5141, Plekhj1, Sin3b, Kcnj11, Nuf2, Mpo, Intu, Cpt1b, Ppm1f, 2310061I04Rik, Bmpr2, Zmym6, Mei1, Foxp1, Trav3-4

Transcription factor: Chd4 (chromodomain helicase DNA binding protein 4)
